microRNA set: Lung cancer
Species: Homo sapiens
Database: miEAA, MNDR precursor

microRNAs (481):
hsa-let-7a-1, hsa-let-7a-2, hsa-let-7a-3, hsa-let-7b, hsa-let-7c, hsa-let-7d, hsa-let-7e, hsa-let-7f-1, hsa-let-7f-2, hsa-let-7g, hsa-let-7i, hsa-mir-1-1, hsa-mir-1-2, hsa-mir-100, hsa-mir-101-1, hsa-mir-101-2, hsa-mir-103a-1, hsa-mir-103a-2, hsa-mir-103b-1, hsa-mir-103b-2, hsa-mir-105-1, hsa-mir-105-2, hsa-mir-106a, hsa-mir-106b, hsa-mir-107,
hsa-mir-10a, hsa-mir-10b, hsa-mir-1179, hsa-mir-1183, hsa-mir-1207, hsa-mir-122, hsa-mir-1227, hsa-mir-1228, hsa-mir-1229, hsa-mir-1231, hsa-mir-1233-1, hsa-mir-1233-2, hsa-mir-1234, hsa-mir-124-1, hsa-mir-124-2, hsa-mir-124-3, hsa-mir-1245b, hsa-mir-1246, hsa-mir-1249, hsa-mir-1256, hsa-mir-1258, hsa-mir-125a, hsa-mir-125b-1, hsa-mir-125b-2, hsa-mir-126,
hsa-mir-1260a, hsa-mir-1266, hsa-mir-1269a, hsa-mir-127, hsa-mir-1271, hsa-mir-1273c, hsa-mir-128-1, hsa-mir-128-2, hsa-mir-1285-1, hsa-mir-1285-2, hsa-mir-129-1, hsa-mir-129-2, hsa-mir-1296, hsa-mir-1301, hsa-mir-1302-1, hsa-mir-1302-2, hsa-mir-1302-3, hsa-mir-1302-4, hsa-mir-1302-5, hsa-mir-1302-6, hsa-mir-1302-7, hsa-mir-1302-8, hsa-mir-1305, hsa-mir-130a, hsa-mir-130b,
hsa-mir-132, hsa-mir-1322, hsa-mir-1323, hsa-mir-133a-1, hsa-mir-133a-2, hsa-mir-133b, hsa-mir-134, hsa-mir-135a-1, hsa-mir-135a-2, hsa-mir-135b, hsa-mir-136, hsa-mir-137, hsa-mir-138-1, hsa-mir-138-2, hsa-mir-139, hsa-mir-140, hsa-mir-141, hsa-mir-142, hsa-mir-143, hsa-mir-144, hsa-mir-145, hsa-mir-1469, hsa-mir-146a, hsa-mir-146b, hsa-mir-1471,
hsa-mir-148a, hsa-mir-148b, hsa-mir-149, hsa-mir-150, hsa-mir-151a, hsa-mir-151b, hsa-mir-152, hsa-mir-153-1, hsa-mir-153-2, hsa-mir-154, hsa-mir-155, hsa-mir-15a, hsa-mir-15b, hsa-mir-16-1, hsa-mir-16-2, hsa-mir-17, hsa-mir-181a-1, hsa-mir-181a-2, hsa-mir-181b-1, hsa-mir-181b-2, hsa-mir-181c, hsa-mir-181d, hsa-mir-182, hsa-mir-1827, hsa-mir-183,
hsa-mir-184, hsa-mir-185, hsa-mir-186, hsa-mir-187, hsa-mir-188, hsa-mir-18a, hsa-mir-18b, hsa-mir-1909, hsa-mir-191, hsa-mir-1915, hsa-mir-192, hsa-mir-193a, hsa-mir-193b, hsa-mir-194-1, hsa-mir-194-2, hsa-mir-195, hsa-mir-196a-1, hsa-mir-196b, hsa-mir-197, hsa-mir-198, hsa-mir-199a-1, hsa-mir-199a-2, hsa-mir-199b, hsa-mir-19a, hsa-mir-19b-1,
hsa-mir-19b-2, hsa-mir-200a, hsa-mir-200b, hsa-mir-200c, hsa-mir-202, hsa-mir-203a, hsa-mir-204, hsa-mir-205, hsa-mir-206, hsa-mir-208a, hsa-mir-208b, hsa-mir-20a, hsa-mir-20b, hsa-mir-21, hsa-mir-210, hsa-mir-211, hsa-mir-2110, hsa-mir-212, hsa-mir-214, hsa-mir-215, hsa-mir-216a, hsa-mir-216b, hsa-mir-217, hsa-mir-218-1, hsa-mir-218-2,
hsa-mir-219a-1, hsa-mir-219a-2, hsa-mir-22, hsa-mir-221, hsa-mir-222, hsa-mir-223, hsa-mir-224, hsa-mir-2355, hsa-mir-23a, hsa-mir-23b, hsa-mir-24-1, hsa-mir-24-2, hsa-mir-25, hsa-mir-26a-1, hsa-mir-26a-2, hsa-mir-26b, hsa-mir-27a, hsa-mir-27b, hsa-mir-28, hsa-mir-2861, hsa-mir-296, hsa-mir-297, hsa-mir-299, hsa-mir-29a, hsa-mir-29b-1,
hsa-mir-29b-2, hsa-mir-29c, hsa-mir-301a, hsa-mir-301b, hsa-mir-302a, hsa-mir-302b, hsa-mir-302c, hsa-mir-302d, hsa-mir-302e, hsa-mir-30a, hsa-mir-30b, hsa-mir-30c-1, hsa-mir-30c-2, hsa-mir-30d, hsa-mir-30e, hsa-mir-31, hsa-mir-3130-1, hsa-mir-3130-2, hsa-mir-3151, hsa-mir-3179-1, hsa-mir-3179-2, hsa-mir-3179-3, hsa-mir-3186, hsa-mir-3196, hsa-mir-32,
hsa-mir-320a, hsa-mir-320b-1, hsa-mir-320b-2, hsa-mir-320c-1, hsa-mir-320c-2, hsa-mir-320d-1, hsa-mir-320d-2, hsa-mir-320e, hsa-mir-323b, hsa-mir-324, hsa-mir-325, hsa-mir-326, hsa-mir-328, hsa-mir-329-1, hsa-mir-329-2, hsa-mir-330, hsa-mir-331, hsa-mir-335, hsa-mir-337, hsa-mir-338, hsa-mir-339, hsa-mir-33a, hsa-mir-33b, hsa-mir-340, hsa-mir-342,
hsa-mir-345, hsa-mir-346, hsa-mir-34a, hsa-mir-34b, hsa-mir-34c, hsa-mir-361, hsa-mir-362, hsa-mir-363, hsa-mir-365b, hsa-mir-3662, hsa-mir-367, hsa-mir-369, hsa-mir-370, hsa-mir-372, hsa-mir-373, hsa-mir-374a, hsa-mir-374b, hsa-mir-375, hsa-mir-376a-1, hsa-mir-376a-2, hsa-mir-376b, hsa-mir-376c, hsa-mir-377, hsa-mir-378a, hsa-mir-378b,
hsa-mir-378c, hsa-mir-378d-1, hsa-mir-378d-2, hsa-mir-378e, hsa-mir-378f, hsa-mir-378g, hsa-mir-378h, hsa-mir-378i, hsa-mir-379, hsa-mir-380, hsa-mir-381, hsa-mir-382, hsa-mir-383, hsa-mir-384, hsa-mir-3940, hsa-mir-409, hsa-mir-410, hsa-mir-411, hsa-mir-421, hsa-mir-422a, hsa-mir-423, hsa-mir-424, hsa-mir-425, hsa-mir-4257, hsa-mir-429,
hsa-mir-4306, hsa-mir-431, hsa-mir-432, hsa-mir-4326, hsa-mir-433, hsa-mir-4423, hsa-mir-449a, hsa-mir-449b, hsa-mir-449c, hsa-mir-450a-1, hsa-mir-450a-2, hsa-mir-450b, hsa-mir-451a, hsa-mir-451b, hsa-mir-452, hsa-mir-454, hsa-mir-455, hsa-mir-483, hsa-mir-484, hsa-mir-485, hsa-mir-486-1, hsa-mir-487a, hsa-mir-487b, hsa-mir-488, hsa-mir-489,
hsa-mir-491, hsa-mir-493, hsa-mir-494, hsa-mir-495, hsa-mir-497, hsa-mir-498, hsa-mir-499a, hsa-mir-499b, hsa-mir-500a, hsa-mir-500b, hsa-mir-501, hsa-mir-502, hsa-mir-503, hsa-mir-505, hsa-mir-506, hsa-mir-508, hsa-mir-509-1, hsa-mir-509-2, hsa-mir-509-3, hsa-mir-510, hsa-mir-5100, hsa-mir-511, hsa-mir-512-1, hsa-mir-512-2, hsa-mir-513a-1,
hsa-mir-513a-2, hsa-mir-513b, hsa-mir-513c, hsa-mir-514a-1, hsa-mir-514a-2, hsa-mir-514a-3, hsa-mir-515-1, hsa-mir-515-2, hsa-mir-516a-1, hsa-mir-516a-2, hsa-mir-516b-1, hsa-mir-516b-2, hsa-mir-517a, hsa-mir-517c, hsa-mir-518a-1, hsa-mir-518a-2, hsa-mir-518c, hsa-mir-518e, hsa-mir-518f, hsa-mir-519a-1, hsa-mir-519a-2, hsa-mir-519b, hsa-mir-519c, hsa-mir-519d, hsa-mir-519e,
hsa-mir-520a, hsa-mir-520b, hsa-mir-520c, hsa-mir-520d, hsa-mir-520e, hsa-mir-520f, hsa-mir-520g, hsa-mir-520h, hsa-mir-521-1, hsa-mir-521-2, hsa-mir-522, hsa-mir-523, hsa-mir-524, hsa-mir-525, hsa-mir-526a-1, hsa-mir-526a-2, hsa-mir-526b, hsa-mir-532, hsa-mir-539, hsa-mir-542, hsa-mir-543, hsa-mir-544a, hsa-mir-544b, hsa-mir-545, hsa-mir-548a-1,
hsa-mir-548a-2, hsa-mir-548a-3, hsa-mir-548b, hsa-mir-548c, hsa-mir-548d-1, hsa-mir-548d-2, hsa-mir-550a-1, hsa-mir-550a-2, hsa-mir-550a-3, hsa-mir-550b-1, hsa-mir-550b-2, hsa-mir-552, hsa-mir-561, hsa-mir-564, hsa-mir-567, hsa-mir-569, hsa-mir-570, hsa-mir-574, hsa-mir-576, hsa-mir-584, hsa-mir-589, hsa-mir-590, hsa-mir-592, hsa-mir-593, hsa-mir-598,
hsa-mir-610, hsa-mir-614, hsa-mir-615, hsa-mir-616, hsa-mir-621, hsa-mir-624, hsa-mir-625, hsa-mir-628, hsa-mir-629, hsa-mir-630, hsa-mir-638, hsa-mir-640, hsa-mir-641, hsa-mir-642a, hsa-mir-642b, hsa-mir-652, hsa-mir-655, hsa-mir-659, hsa-mir-660, hsa-mir-661, hsa-mir-668, hsa-mir-675, hsa-mir-7-1, hsa-mir-7-2, hsa-mir-7-3,
hsa-mir-708, hsa-mir-711, hsa-mir-718, hsa-mir-744, hsa-mir-7515, hsa-mir-758, hsa-mir-766, hsa-mir-767, hsa-mir-873, hsa-mir-874, hsa-mir-885, hsa-mir-9-1, hsa-mir-9-2, hsa-mir-9-3, hsa-mir-92a-1, hsa-mir-92a-2, hsa-mir-92b, hsa-mir-93, hsa-mir-937, hsa-mir-938, hsa-mir-941-1, hsa-mir-941-3, hsa-mir-941-4, hsa-mir-942, hsa-mir-944,
hsa-mir-95, hsa-mir-9500, hsa-mir-96, hsa-mir-98, hsa-mir-99a, hsa-mir-99b
